# adrenoleukodystrophy

Organism: Homo sapiens
Source: Harmonizome dataset DISEASES Text-mining Gene-Disease Association Evidence Scores
Set type: disease
Association: gene-disease associations from automated text-mining of biomedical literature
Measurement: association by text-mining

A leukodystrophy that disrupts the breakdown of very-long-chain fatty acids resulting in progressive brain damage, failure of the adrenal glands and eventually death. (Human Disease Ontology, DOID_10588)

Genes (164):
ABCD1, SLC25A17, ABCD2, ABCD3, ELOVL1, HSD17B4, SLC27A2, PEX1, ACSBG1, ABCD4, ACOX1, PEX6, GNPAT, PEX13, PEX2, PEX12, CAT, PEX26, PEX5, POMC, REN, ACSBG2, PEX10, PEX3, PHYH,
COLQ, BCAP31, PIPOX, ST14, SCP2, PLXNB3, ACAA1, AMN1, PEX14, ACAA2, HAO2, SLC27A4, SRPK3, ALDOA, HAO1, UBL4A, SDF2, PMVK, NPPA, C11orf58, ABCA4, SSR4, OXSM, COASY, NR3C2,
MPEG1, EIF2B2, SOAT1, ALDOB, CYP4F2, FRRS1L, ABCA8, PDHB, HEXA, DYNC2H1, NR0B1, EHHADH, ETFB, DNAH8, SLC27A5, ABCB6, CYP21A2, GABRA3, RABAC1, PEX16, SAR1B, INCENP, AGXT, PRAMEF20, BDH1,
ALLC, CD34, ABCG4, HMGCS1, PPIF, MVK, CCDC62, PKLR, MVD, HMGCS2, BCS1L, LDHB, DECR1, IDH3G, PDZD4, STIP1, SPR, FDPS, G6PD, SREBF2, PKM, GLDC, LHX4, TET1, SREBF1,
ACO2, NDUFB8, TMEM245, AGTR1, MDH2, SLC17A5, EDN1, SOD2, MBP, ABCA2, MCM5, PLP1, LGALS4, SCD, F8, GLB1, DLD, PPARA, ACADVL, CBS, L1CAM, FDX1, AMACR, PGK1, MARCHF7,
HMGCR, MOG, CD1D, BCKDHB, SZRD1, HSD3B1, ETFA, TNF, SOX3, ADH5, CDC20, MTR, ABCA7, ALDH3A2, HESX1, KLF4, LDHAL6A, PEX19, MC2R, ACLY, MAG, NME3, ITGAX, LOXL2, GSR,
GLUL, MX2, SLC25A20, EEF1A1P6, DAO, DHX9, ACSL1, FDFT1, MPIG6B, AGA, MATK, PTPRN, PLOD1, TRPA1
